Transcription factor: LMO4 (LIM domain only 4)
Species: Homo sapiens
Database: TFLink, small- and large-scale evidence

Targets (6):
LLGL1, BRCA1, ESR1, BMP7, DLG4, MTA1
